microRNA set: positive regulation of mRNA binding
Species: Homo sapiens
Database: miEAA, miRPathDB GO Biological process mature

microRNAs (1):
- hsa-miR-16-5p
